Organism: Nakaseomyces glabratus CBS 138
Source: Gene Ontology annotations
Aspect: cellular component
Evidence codes: IEA electronic annotation

Genes annotated directly (2):
- CAGL0F03091g: part of, IEA
- CAGL0K08294g: part of, IEA

GO term: dynein complex
Any of several large complexes that contain two or three dynein heavy chains and several light chains, and have microtubule motor activity.
Identifier: GO:0030286
Parent terms: is a microtubule associated complex; is a catalytic complex
